Organism: Rattus norvegicus
Source: Gene Ontology annotations
Aspect: biological process
Evidence codes: IEA electronic annotation; ISO sequence orthology; ISS sequence or structural similarity

Genes annotated directly (2):
- Abcc5 (ATP binding cassette subfamily C member 5): involved in, ISS; ISO
- Abcb6 (ATP binding cassette subfamily B member 6): involved in, ISS; IEA; ISO

Further genes annotated to more specific terms (1):
- Slc48a1 (solute carrier family 48 member 1)

GO term: heme transmembrane transport
The process in which heme, any compound of iron complexed in a porphyrin (tetrapyrrole) ring, is transported from one side of a membrane to the other by means of some agent such as a transporter or pore.
Identifier: GO:0035351
Synonyms: heme membrane transport
Parent terms: is a heme transport; is a iron ion transmembrane transport
Child terms with annotated genes: heme export from vacuole to cytoplasm (1)
